# GO0007275 multicellular organismal development

Organism: Rattus norvegicus
Source: miEAA, miRWalk GO mature

microRNAs (8):
rno-miR-1-3p rno-miR-29a-3p rno-miR-29c-3p rno-miR-30a-5p rno-miR-30b-5p rno-miR-30c-5p rno-miR-30d-5p rno-miR-30e-5p
